Organism: Drosophila melanogaster
Source: FlyEnrichr library GO Biological Process GeneRIF Predicted zscore
Set type: genes predicted for the term from their co-expression with genes already linked to it

Genes (120):
- CASK (CASK)
- Hs3st-A (Heparan sulfate 3-O sulfotransferase-A)
- 5-HT1A (5-hydroxytryptamine (serotonin) receptor 1A)
- Pdh (Photoreceptor dehydrogenase)
- Actbeta (Activin-beta)
- CaMKII (Calcium/calmodulin-dependent protein kinase II)
- NaCP60E (Na channel protein 60E)
- GluClalpha (Glutamate-gated chloride channel subunit alpha)
- Pi4KIIIalpha (Phosphatidylinositol 4-kinase III alpha)
- Ten-a (Tenascin accessory)
- Dfd (Deformed)
- Syt1 (Synaptotagmin 1)
- ninaB (neither inactivation nor afterpotential B)
- Sh (Shaker)
- unc-13 (unc-13)
- cpx (complexin)
- fred (friend of echinoid)
- Mob2 (Mob2)
- Rbp (RIM-binding protein)
- RabX4 (RabX4)
- tow (target of wingless)
- unc80 (uncoordinated 80)
- Cow (Carrier of Wingless)
- pan (pangolin)
- Dscam2 (Down syndrome cell adhesion molecule 2)
- rg (rugose)
- fwe (flower)
- EndoA (Endophilin A)
- Schip1 (Schwannomin interacting protein 1)
- 5-HT2B (5-hydroxytryptamine (serotonin) receptor 2B)
- Gfrl (Glial cell line-derived neurotrophic family receptor-like)
- Rh7 (Rhodopsin 7)
- beta-Spec (beta Spectrin)
- ninaC (neither inactivation nor afterpotential C)
- Pph13 (PvuII-PstI homology 13)
- Appl (beta amyloid protein precursor-like)
- siz (schizo)
- oc (ocelliless)
- Nep3 (Neprilysin 3)
- boss (bride of sevenless)
- unc79 (uncoordinated 79)
- Ace (Acetylcholine esterase)
- Culd (CUB and LDLa domain)
- hth (homothorax)
- rtp (retinophilin)
- DopEcR (Dopamine/Ecdysteroid receptor)
- rut (rutabaga)
- shakB (shaking B)
- sdt (stardust)
- Khc-73 (Kinesin heavy chain 73)
- csw (corkscrew)
- na (narrow abdomen)
- norpA (no receptor potential A)
- bdl (borderless)
- comt (comatose)
- side (sidestep)
- repo (reversed polarity)
- syd (sunday driver)
- Galphaq (G protein alpha subunit q)
- Snap25 (Synaptosomal-associated protein 25kDa)
- tutl (turtle)
- sgg (shaggy)
- Cadps (Calcium-dependent secretion activator)
- shi (shibire)
- Alk (Anaplastic lymphoma kinase)
- Ggamma1 (G protein gamma subunit 1)
- elav (embryonic lethal abnormal vision)
- ps (pasilla)
- Arr2 (Arrestin 2)
- wit (wishful thinking)
- Nrx-1 (Neurexin 1)
- hiw (highwire)
- miple1 (midkine and pleiotrophin 1)
- mGluR (metabotropic Glutamate Receptor)
- Pur-alpha (Purine-rich binding protein-alpha)
- cmpy (crimpy)
- Sema1a (Semaphorin 1a)
- nwk (nervous wreck)
- Octalpha2R (alpha2-adrenergic-like octopamine receptor)
- lap (like-AP180)
- Cds (CDP-diacylglycerol synthase)
- ths (thisbe)
- eys (eyes shut)
- inaD (inactivation no afterpotential D)
- nSyb (neuronal Synaptobrevin)
- bchs (blue cheese)
- List (Lithium-inducible SLC6 transporter)
- Dab (Disabled)
- Pvf3 (PDGF- and VEGF-related factor 3)
- Shal (Shaker cognate l)
- Sik2 (Salt-inducible kinase 2)
- Pdp1 (PAR-domain protein 1)
- Syt4 (Synaptotagmin 4)
- brp (bruchpilot)
- RhoGAP100F (Rho GTPase activating protein at 100F)
- Lrp4 (LDL receptor related protein 4)
- Galphao (G protein alpha subunit o)
- qvr (quiver)
- stmA (stambha A)
- Nlg2 (Neuroligin 2)
- Tusp (tusp)
- Aplip1 (APPL-interacting protein 1)
- Rh5 (Rhodopsin 5)
- t (tan)
- Syn (Synapsin)
- Fbxl4 (F box and leucine-rich-repeat gene 4)
- futsch (futsch)
- Mhcl (Myosin heavy chain-like)
- Rab3 (Rab3)
- tau (tau)
- unc-104 (uncoordinated-104)
- Ca-alpha1D (Ca[2+]-channel protein alpha[[1]] subunit D)
- trpl (transient receptor potential-like)
- dnr1 (defense repressor 1)
- mbl (muscleblind)
- Rbfox1 (RNA-binding Fox protein 1)
- sky (skywalker)
- Lar (Leukocyte-antigen-related-like)
- slo (slowpoke)
- Fife (fife)

Gene set: aspartate catabolic process (GO:0006533)
